Disease: papillary thyroid carcinoma
Species: Xenopus tropicalis
Database: Alliance of Genome Resources disease annotations
Description: A differentiated thyroid gland carcinoma that is characterized by the small mushroom shape of the tumor which has a stem attached to the epithelial layer and arises from the follicular cells of the thyroid gland.
Identifier: DOID:3969
Synonyms: familial nonmedullary thyroid cancer; nonmedullary thyroid carcinoma; NONMEDULLARY THYROID CARCINOMA, PAPILLARY; PACT; papillary carcinoma of the thyroid gland; papillary carcinoma of thyroid
Parent terms: is a differentiated high-grade thyroid carcinoma; is a papillary adenocarcinoma
Evidence codes: IEA electronic annotation

Associated genes (31):
- myc (MYC proto-oncogene, bHLH transcription factor): marker via orthology, IEA based on MYC (Hsa)
- cat (catalase, gene 1): marker via orthology, IEA based on CAT (Hsa)
- lef1 (lymphoid enhancer binding factor 1): marker via orthology, IEA based on LEF1 (Hsa)
- foxe3 (forkhead box E3): implicated via orthology, IEA based on FOXE1 (Hsa)
- rap1gap (RAP1 GTPase activating protein): marker via orthology, IEA based on RAP1GAP (Hsa)
- foxe1 (forkhead box E1): implicated via orthology, IEA based on FOXE1 (Hsa)
- brd4 (bromodomain containing 4): marker via orthology, IEA based on BRD4 (Hsa)
- srgap1 (SLIT-ROBO Rho GTPase activating protein 1): implicated via orthology, IEA based on SRGAP1 (Hsa)
- xrcc1 (X-ray repair complementing defective repair in Chinese hamster cells 1): implicated via orthology, IEA based on XRCC1 (Hsa)
- cat.3 (catalase, gene 3): marker via orthology, IEA based on CAT (Hsa)
- tp53 (tumor protein p53): implicated via orthology, IEA based on TP53 (Hsa)
- cdh1 (cadherin 1, type 1): marker via orthology, IEA based on CDH1 (Hsa)
- ccnd1 (cyclin D1): marker via orthology, IEA based on CCND1 (Hsa)
- cbx7 (chromobox 7): marker via orthology, IEA based on CBX7 (Hsa)
- rxrg (retinoid X receptor gamma): marker via orthology, IEA based on RXRG (Hsa)
- cat.2 (catalase, gene 2): marker via orthology, IEA based on CAT (Hsa)
- wdr3 (WD repeat domain 3): implicated via orthology, IEA based on WDR3 (Hsa)
- braf (B-Raf proto-oncogene, serine/threonine kinase): implicated via orthology, IEA based on BRAF (Hsa); IEA based on BRAF (Hsa), Braf (Mmu), Braf (Rno)
- nras (neuroblastoma RAS viral (v-ras) oncogene homolog): implicated via orthology, IEA based on NRAS (Hsa)
- ctnnb1 (catenin beta 1): marker via orthology, IEA based on CTNNB1 (Hsa)
- hras (HRas proto-oncogene, GTPase): implicated via orthology, IEA based on HRAS (Hsa)
- nkx2-1 (NK2 homeobox 1): implicated via orthology, IEA based on NKX2-1 (Hsa)
- atm (ATM serine/threonine kinase): implicated via orthology, IEA based on ATM (Hsa)
- LOC116412125 (rap1 GTPase-activating protein 2-like): marker via orthology, IEA based on RAP1GAP (Hsa)
- camk2n2 (calcium/calmodulin-dependent protein kinase II inhibitor 2): marker via orthology, IEA based on CAMK2N1 (Hsa)
- rrs1 (ribosome biogenesis regulator 1 homolog): implicated via orthology, IEA based on RRS1 (Sce)
- minpp1 (multiple inositol-polyphosphate phosphatase 1): implicated via orthology, IEA based on MINPP1 (Hsa)
- runx3 (RUNX family transcription factor 3): marker via orthology, IEA based on RUNX3 (Hsa)
- camk2n1 (calcium/calmodulin dependent protein kinase II inhibitor 1): marker via orthology, IEA based on CAMK2N1 (Hsa)
- kmt2d (lysine methyltransferase 2D): implicated via orthology, IEA based on KMT2D (Hsa)
- cdh3 (cadherin 3): marker via orthology, IEA based on CDH1 (Hsa)
